Disease: hereditary spastic paraplegia 54
Species: Xenopus laevis
Database: Alliance of Genome Resources disease annotations
Description: A hereditary spastic paraplegia that has material basis in mutation in the DDHD2 gene on chromosome 8p11.
Identifier: DOID:0110806
Synonyms: autosomal recessive spastic paraplegia 54; autosomal recessive spastic paraplegia type 54; DDHD2-RELATED DISORDERS; SPG54
Parent terms: is a autosomal recessive disease; is a hereditary spastic paraplegia
Evidence codes: IEA electronic annotation

Associated genes (1):
- ddhd2.L (DDHD domain containing 2 L homeolog): implicated via orthology, IEA based on DDHD2 (Hsa)
